Organism: Homo sapiens
Source: Enrichr library Rummagene kinases
Set type: gene sets mined from supplementary tables of open-access papers
Resource: https://rummagene.com/

Genes (782):
AAAS, AARS1, AASDHPPT, ABCE1, ACAT2, ACBD3, ACLY, ACP1, ACSS2, ACTB, ACTG1, ACTN1, ACTN4, ACYP1, ADAR, ADNP, AIMP1, AIMP2, AIP, AKAP13, AKAP8, AKR1A1, AKR1C1, AKR1C2, AKR1C3,
AKR1C4, AKR7A2, AKR7A3, AKR7L, ALDOA, ALPG, ALPI, ALPP, ANP32E, ANXA1, ANXA2, ANXA2P2, ANXA3, ANXA4, ANXA6, ANXA7, AP1B1, AP2A1, AP3B2, APEH, APEX1, ARAF, ARCN1, ARF4, ARHGDIA,
ARHGEF2, ASNS, ATAD3A, ATAD3B, ATAD3C, ATP13A3, ATP2A2, ATP5F1A, ATP5MG, ATP5MGL, ATP6V0D1, ATP6V1A, BAG2, BLVRA, BPNT1, BRAT1, BUB3, BZW1, C4A, C4B, C4B_2, CACYBP, CAD, CADPS2, CAND1,
CAPZA1, CAPZA2, CAPZB, CARM1, CAT, CBFA2T2, CBR1, CBS, CCAR2, CCDC124, CCDC171, CCDC6, CCDC74A, CCDC74B, CCT2, CCT3, CCT4, CCT5, CCT6A, CCT7, CCT8, CDC45, CDC5L, CDC73, CDK1,
CDK6, CDK7, CHMP2A, CHMP4B, CHMP4BP1, CHORDC1, CIAPIN1, CKB, CLIC1, CLNS1A, CLTC, CMBL, CNBP, CNN2, CNN3, COASY, COL12A1, COLGALT1, COPA, COPB1, COPB2, COPG1, COPS3, COPS5, COTL1,
CPNE1, CPSF1, CPSF2, CPSF3, CPSF4, CPSF6, CPSF7, CRMP1, CSDE1, CSE1L, CSNK1A1, CSNK2A2, CSRP1, CSTF2, CSTF3, CTNND1, CTPS1, CTTN, CUEDC2, CUL1, CUL4A, CUL4B, CWF19L1, CYFIP1, DAD1,
DCP1B, DDB1, DDX1, DDX17, DDX21, DDX3X, DDX42, DDX46, DDX5, DDX6, DENND2B, DHX15, DHX9, DIS3, DKC1, DMAP1, DNAJA2, DNAJB1, DNAJB4, DNAJC7, DNAJC8, DNMT1, DPM1, DPYSL2, DPYSL3,
DSP, DSTN, DYNC1H1, EDC3, EDC4, EDF1, EEF1A1, EEF1A1P5, EEF1B2, EEF1D, EEF1G, EEF2, EFTUD2, EHD4, EIF2A, EIF2AK2, EIF2S1, EIF3A, EIF3B, EIF3D, EIF3I, EIF3L, EIF4A1, EIF4A3, EIF4B,
EIF4H, EIF5A2, ELAC2, ELAVL1, EMC2, EMG1, ENO1, EP400, EPPK1, ERH, ESD, ESRP2, ESYT1, EWSR1, EXOSC4, EXOSC5, EXOSC6, EXOSC9, EZR, FABP5, FABP5P3, FAF1, FAM120A, FARSA, FARSB,
FASN, FBL, FERMT2, FHL1, FHL2, FKBP4, FLNA, FLNB, FSCN1, FUBP1, FUBP3, FUS, G3BP1, G6PD, GART, GATAD2B, GCLM, GCN1, GFPT1, GLMN, GLRX, GMPS, GNAI1, GNB1, GNB2,
GNE, GNG12, GOLGA2, GOLGA3, GOLGA5, GOLGB1, GPHN, GPI, GSPT1, GSTM3, GSTP1, GTF2A2, GTF2B, GTF2E2, GTF2F2, GTF2I, GTF3C4, GTF3C5, GTPBP4, H2BC5, HCFC1, HDAC2, HDGF, HDLBP, HEXIM1,
HMCES, HMGB1, HMGB3, HNRNPA0, HNRNPA1, HNRNPA1L2, HNRNPA1L3, HNRNPA2B1, HNRNPA3, HNRNPAB, HNRNPC, HNRNPCL1, HNRNPCL2, HNRNPCL4, HNRNPD, HNRNPDL, HNRNPF, HNRNPH1, HNRNPH3, HNRNPK, HNRNPL, HNRNPM, HNRNPR, HNRNPU, HNRNPUL1,
HNRNPUL2, HSD17B10, HSD17B4, HSF1, HSF2, HSP90AA1, HSP90AA4P, HSP90B1, HSP90B2P, HSPA2, HSPA4, HSPA4L, HSPA5, HSPBP1, HSPD1, HSPH1, HTATIP2, IARS1, IGF2BP3, IK, ILF3, INTS13, IPO5, IQGAP1, IRF2BP1,
JUP, KATNAL2, KHSRP, KIF2A, KIF4A, KIF4B, KPNA1, KPNA4, KPNB1, KRT13, KRT6A, KRT6B, KRT6C, KRT72, KRT84, LANCL1, LASP1, LAYN, LDHA, LDHB, LIMA1, LIMS1, LMO7, LRPPRC, LRRC47,
LRRC59, LSG1, LSM6, MAGOHB, MAPRE1, MATR3, MCM2, MCM3, MCM4, MCM5, MCM6, MCM7, MCMBP, MDH1, MDH2, MED17, MEN1, MIF, MKI67, MLEC, MLF2, MRPS17, MRTO4, MSH2, MSH6,
MSN, MTA2, MTHFD1, MTREX, MYL6, MYO1C, MYO1E, MYOF, NACA, NACC1, NANS, NAPA, NARS1, NASP, NBN, NCBP1, NCKAP1, NCOR1, NEK7, NELFA, NELFB, NKRF, NMT1, NOL11, NONO,
NOSIP, NPLOC4, NPM1, NPM3, NQO1, NSUN2, NTMT1, NUCLEOLIN, NUDT21, NUMA1, NUP153, NUP155, NUP210, NUP35, NUP37, NUP85, NUP93, NUP98, NUTF2, OGT, OR10J1, ORC6, P3H2, PABPC1, PABPC3,
PABPC4, PABPN1, PAFAH1B2, PAICS, PALLD, PAPOLA, PARP1, PCBP1, PCBP2, PCGF5, PCID2, PCNA, PDE4B, PDHB, PDLIM1, PDLIM2, PDS5A, PDXDC1, PDXDC2P, PFKL, PFKM, PFKP, PFN1, PFN2, PGAM1,
PGAM4, PGK1, PHB1, PHB2, PHGDH, PIAS4, PIK3C2A, PKHD1, PKM, PKP3, PLAA, PLEC, PLOD3, PLS3, POLA2, POLD1, POLD3, POLR3C, PPFIA1, PPIA, PPM1G, PPP1CA, PPP1CB, PPP1CC, PPP4R3A,
PQBP1, PRC1, PRDM6, PRDX1, PRDX2, PRDX5, PRDX6, PRKDC, PRMT1, PRMT3, PRMT5, PRPF19, PRPF3, PRPF4, PRPF6, PRPF8, PRPS1, PSMA1, PSMA3, PSMA4, PSMA5, PSMA6, PSMA7, PSMB5, PSMC2,
PSMD14, PSMD2, PSMD3, PSMD7, PSME3, PSME3IP1, PSMG1, PSPC1, PTBP1, PTGR1, PUF60, PUS7, PYCR1, PYCR3, RAB10, RAB3GAP2, RAB5C, RAB6A, RAB6C, RAB6D, RAB7A, RAC2, RACGAP1, RACK1, RALY,
RAN, RARS1, RBBP4, RBBP7, RBM12, RBM14, RBM14-RBM4, RBM3, RBMX, RBX1, RCOR1, RDH11, RDX, RECQL, RFC2, RFC3, RFC4, RFC5, RNF20, RNH1, RPA1, RPL10A, RPL11, RPL12, RPL14,
RPL18A, RPL22, RPL23, RPL23A, RPL24, RPL27, RPL27A, RPL28, RPL29, RPL30, RPL31, RPL34, RPL35A, RPL36A, RPL36AL, RPL4, RPL5, RPL7, RPL7A, RPLP0, RPLP0P6, RPN1, RPRD1A, RPRD1B, RPS11,
RPS13, RPS14, RPS15A, RPS16, RPS18, RPS19, RPS2, RPS20, RPS21, RPS25, RPS27A, RPS3, RPS3A, RPS4X, RPS5, RPS7, RPS8, RPSA, RPSA2, RRM1, RTCB, RTF2, RTRAF, RUVBL1, RUVBL2,
RYR1, S100A11, S100A6, S100A7, S100A7A, S100A7P3, S100A8, SAFB, SAMHD1, SARNP, SART1, SART3, SBDS, SBNO1, SCP2, SDHA, SEC13, SEC16A, SEC23A, SEC23B, SEC24C, SEC24D, SEC31A, SEC61B, SERBP1,
SETX, SF1, SF3A2, SF3A3, SF3B3, SF3B4, SF3B6, SFN, SFPQ, SLC2A1, SLC35E1, SLC4A1AP, SMAD2, SMARCA4, SMARCA5, SMC1A, SMC2, SMC3, SND1, SNRNP200, SNRNP40, SNRPA1, SNRPB, SNRPD2, SNRPD3,
SNU13, SNW1, SNX2, SOBP, SPIN1, SPR, SRPRB, SRRM2, SRRT, SRSF1, SRSF9, SRXN1, SSBP1, SSR4, STARD7, STAT3, STAT5A, STEEP1, STIP1, STRAP, STX5, STXBP1, SUB1, SUMO1, SUMO2,
SUPT16H, SUPT4H1, SYMPK, SYNCRIP, TAF15, TAF6, TAGLN2, TALDO1, TARDBP, TARS1, TBCB, TCEA1, TCERG1, TCF12, TCP1, TFRC, THBS1, THBS4, THOC6, THRAP3, TKT, TLE3, TMPO, TNPO1, TOMM34,
TOMM70, TOP2A, TPI1, TPM3, TPR, TRA2B, TRAFD1, TRAP1, TRIM16, TRIM16L, TRIM24, TRIM26, TRIM28, TRIM33, TRMT112, TSEN34, TSR1, TTBK2, TTLL12, TUBA1B, TWF1, TXN, TXNL1, TXNRD1, TYMS,
U2AF2, UBA1, UBA2, UBE2M, UBE2V2, UFD1, UGDH, UHRF1, UNC45A, UPF1, UPP2, USP10, USP14, USP39, USP5, USP7, UTP4, VAPA, VARS1, VARS2, VCL, VCP, VDAC2, VPS26A, VPS35,
WAPL, WDHD1, WDR1, WDR3, WDR36, WDR43, WDR5, WDR70, WDR77, WRNIP1, XPO1, XPO5, XPOT, XRCC1, XRCC5, XRCC6, XRN2, YARS1, YTHDF2, YWHAB, YWHAG, YWHAQ, YWHAZ, ZC3H11A, ZC3H11B,
ZC3HAV1, ZFPL1, ZGPAT, ZMYM4, ZNF207, ZNF326, ZYX

Set: PMC9338313-41467 2022 32034 MOESM4 ESM.xlsx-Control HS 0-Table S1 HSF1-interacting Proteins Enriched Upon Heat Shock MAP3K14
Study: PMC9338313
